Thin proximal phalanges with broad epiphyses of the hand
Homo sapiens, Human Phenotype Ontology gene annotations

Identifier: HP:0006213
Synonyms: Thin innermost bone with broad end part of the hand bone
Parent terms: is a Abnormal epiphysis morphology of the phalanges of the hand; is a Abnormal proximal phalanx morphology of the hand

Genes with this phenotype in their diseases (1):
- IHH (Indian hedgehog signaling molecule): brachydactyly type A1 (OMIM:112500)
